regulation of systemic arterial blood pressure
Xenopus tropicalis, Gene Ontology annotations

The process that modulates the force with which blood travels through the systemic arterial circulatory system. The process is controlled by a balance of processes that increase pressure and decrease pressure.

Identifier: GO:0003073
Parent terms: is a regulation of blood pressure
Child terms with annotated genes: regulation of systemic arterial blood pressure mediated by a chemical signal (17); positive regulation of systemic arterial blood pressure (1); negative regulation of systemic arterial blood pressure (5)
Aspect: biological process
Evidence codes: IBA biological aspect of ancestor

Genes annotated directly (1):
- adm (adrenomedullin): involved in, IBA

Further genes annotated to more specific terms (19):
ace, ace2, adrb1, adrb2, agt, anpep, avpr1a, avpr1b, avpr2, avpr2c, edn1, edn2, edn3, enpep, LOC116412276, nppb, oxtr, prcp, ren
